Organism: Homo sapiens
Source: ChEA3 tissue library, retina
Content: genes co-expressed with the factor in samples of this tissue

Co-expressed genes (300):
ZNF644 ERCC6L2 PTPN4 DENND4C SP4 TBL1XR1 ATM ZBTB44 PCM1 ZNF292 KRIT1 RBM12B ANKRD36 FRYL CAND1 BIRC6 KDM5A GUSBP9 TTC21B N4BP2 LCORL ANKRD36C TET1 ACVR2A ZNF678
RIMBP3C CENPC ZMYM2 PHF3 ANKRD26 RLF RP11-213G2.3 WDR33 PHIP RSBN1 NBEA FAM185A WDFY3 FAM135A MON2 BDP1 USP34 NECAP1P2 RGS22 ALG10 PTAR1 ZNF638 HMBOX1 ZNF250 RIF1
SNX13 ADGRV1 RP11-486G15.1 AC125232.1 ZNF141 ZBTB10 BARD1 ZNF148 QSER1 NIPBL FBXL4 CEP350 RFX3 CSRNP3 GPR22 TMEM161B KCNA3 BAZ2B ZNF518A MAP3K4 DMXL1 PARD3 LRBA HADHAP1 ADGRL3
NFXL1 AC092881.1 ZNF214 PMS2P3 AKT3 XRN1 REPS1 GXYLT1P3 C1QTNF3-AMACR SENP6 CNOT6L MPHOSPH9 TAS2R64P RSBN1L ATAD2B ANGPTL1 STXBP5L TRDMT1 ZMYM4 ARMC2 NEK4 THAP12P2 GUSBP4 RC3H1 STAG1
RP11-124L9.1 ZBTB11 SCAF8 VPS50 PCF11 AC006195.2 ZNF654 RP11-482L11.1 GUSBP2 AMER2 CHD7 MED13L DST HFM1 AC159540.14 COP1 GAPDHP42 ZNF518B RNGTT TAF13P2 INO80D THAP9 NAA35 SP3 ZBTB37
RP11-393I2.2 AP000857.2 SUMO2P8 AC007000.10 POU2F1 ZNF197 RP11-311B14.1 ANKRD26P4 UBR5 KLHL24 CEP295 ZDHHC21 PPP1R9A RP11-342L8.2 AC074367.1 SLCO5A1 SLC35E2A FAM185BP PIK3R4 HDAC9 CRYBG3 OR9A2 ATR OXNAD1 HMX1
ZNF510 BLTP1 RP11-768G7.1 RP11-74E24.2 ANKRD20A2P HMGB1P41 ZNF451 TTC23L GS1-165B14.2 AC092835.2 KIAA1958 RPS6KC1 AC006994.1 SNRPGP18 STX19 TRIM13 ZNF138 ADGRB3 RORB RPL21P32 AP000889.1 CEP70 SUGT1 GRM8 RP11-46A10.6
ELF2 ZGRF1 ZXDC ACTG1P18 PCDHGB9P QTMAN ASH1L FAM184A MIER3 CLHC1 ATRNL1 RP11-974F13.5 FZD3 KIF27 RP11-606P2.1 OSGEPL1 DDX10P1 ALMS1P1 RP11-174F8.1 CREB1 P2RY1 RPL17P19 STRBP SSBP2 DIP2B
VPS8 TAS2R19 TRIM33 RP11-174C7.3 RP11-673D15.7 ZBTB41 ZNF879 RP1-134O19.3 ANGPTL3 CXCR6 TAS2R3 PHF20L1 IPMK TTLL7 ST7L RP11-1415C14.3 LARP1B ARMC8 ATF7IP TAS2R43 TAS2R31 TAS2R15P LRP6 CPSF6 RP11-576C12.1
ZNF454 AC006042.8 RP11-10G15.4 PRSS48 BTF3P12 PIGFP2 MATR3 PUM1 AASDH NHLRC2 SMLR1 PTPRG MTCL3 CNTLN SCAND3P1 AC073109.2 FAT3 CTC-303L1.1 RP11-183E9.2 RP11-731D1.1 TSPYL6 MEIS1 SEC22A SPICE1 AUH
TAS2R20 NPAT TASOR ATP6V1G1P4 SETX NAT8 NSUN3 BRAF PHB1P13 CPLANE1 TAS2R14 DYNC2H1 ZNF12 PCDHB3 PCDHGB8P OTUD4P1 USP45 CRB1 AC007312.3 AC004945.1 PHF14 CBX5P1 SPINK7 ZFP37 TAS2R12P
RPS20P5 INVS FAHD2P1 PPP1R8P1 TNPO1P1 STON1-GTF2A1L TUT4 RP11-15B24.3 DCAF16 PCDH9 PRDM13 CTD-2339M3.1 ZFYVE16 RP11-497H16.5 HES5 RP11-480I12.2 COX7CP1 RP1-28C20.1 IFT74 RP11-131K17.1 TOP2B RP11-598O12.1 LRGUK TBCEL ILF2P1

Transcription factor: ZNF484 (zinc finger protein 484)
